cataract 10 multiple types
Xenopus tropicalis, Alliance of Genome Resources disease annotations

A cataract that has material basis in heterozygous mutation in the CRYBA1 gene on chromosome 17q11.

Identifier: DOID:0110258
Synonyms: CRYBA1-RELATED DISORDER; CTRCT10
Parent terms: is a autosomal dominant disease; is a cataract
Evidence codes: IEA electronic annotation

Associated genes (1):
- cryba1 (crystallin beta A1): implicated via orthology, IEA based on CRYBA1 (Hsa), Cryba1 (Mmu)
